# L-proline transmembrane transport

Organism: Candida tropicalis MYA-3404
Source: Gene Ontology annotations
Aspect: biological process
Evidence codes: IEA electronic annotation

The directed movement of L-proline across a membrane.

Genes annotated directly (1):
- CTRG_05872 (uncharacterized protein): acts upstream of or within, IEA

Identifier: GO:1904555
Parent terms: is a proline transport; is a proline transmembrane transport; is a L-alpha-amino acid transmembrane transport
